Factor: lin-54 (CRC domain-containing protein;Protein lin-54) (part 1 of 2)
Species: Caenorhabditis elegans
Database: GTRD 18.06
Method: at least one ChIP-seq meta-cluster of the factor in the promoter, -1000 to +100 bp from the transcription start site

Bound genes (4394):
T12G3.11, wee-1.3, 21ur-1389, aex-5, eif-3.C, F10E7.5, tost-1, rom-4, cmtr-2, hsp-1, lea-1, pold-1, F38G1.5, suds-3, nol-56, sftb-6, W08E3.4, hpo-29, crld-1, 21ur-12103, klp-10, 21ur-8599, cct-5, sel-5, W01D2.9,
npp-11, cup-5, ZK809.5, T12G3.2, C14B9.10, krr-1, chmp-7, E04F6.6, tcab-1, rrf-2, nas-36, F22B3.16, hel-1, T23B5.4, abhd-12, tpp-2, Y38E10A.33, tsr-2, DL2.2, T28D6.13, T10B11.6, linc-92, ecps-2, lin-12, ntl-11,
F38E11.14, marb-1, unc-59, lmtr-3, K02A11.12, Y41E3.460, Y71F9AL.21, Y73B6A.14, R07H5.12, Y75B8A.7, hmgr-1, F54D5.19, Y73B3A.4, Y55F3BR.1, F25B5.3, set-16, rpl-37A, C55A6.10, ndua-2, dnj-29, daf-18, C35D6.11, srbc-61, F35D11.4, ubr-5,
hsp-6, nsun-1, set-2, B0205.1, vamp-7, ZK484.10, dars-1, W08F4.1, nep-16, lir-2, 21ur-12872, nol-6, fbxa-137, hsp-3, spo-11, C01F6.15, rpoa-1, fust-1, 21ur-3995, ostf-4, spt-5, F08G12.5, C54E4.12, K02E7.10, 21ur-5594,
zhp-2, gpr-1, sac-2, capg-1, anr-17, W07E6.5, rsr-1, C04G6.12, nep-18, sup-36, F52E10.2, best-13, F10E9.4, lpd-6, mes-6, pola-1, pifk-1A, ucr-1, metl-1, F02H6.4, Y37A1B.330, wdr-20, C16C10.13, npp-1, Y54B9A.1,
nhr-80, Y39B6A.34, toca-2, taf-8, znf-598, 21ur-15636, K02E7.12, epg-8, T24B8.7, C35D10.7, 21ur-3774, zer-1, 21ur-2569, 21ur-3402, him-6, srrt-1, Y105E8B.15, dis-3, rsp-1, C04G6.6, F12F6.8, coh-3, M18.6, ZK858.6, Y48A6B.3,
F16B4.6, sftd-3, cyn-4, F56A8.9, 21ur-12380, panl-2, rif-1.1, rps-2, fbxc-19, efl-1, dph-2, K04C2.9, C53A5.13, set-23, pas-6, eif-2Bdelta, dnj-13, adr-1, Y47G6A.34, snr-5, F44E7.17, C01H6.10, pdtf-1, fbxa-97, 21ur-12373,
Y37A1B.336, tbc-14, cpg-8, cacn-1, rpl-8, hsp-60, B0457.14, F10D7.5, mei-2, cec-4, cerk-1, snpc-3.4, F08B4.3, lst-4, C46A5.6, mif-1, K09B11.12, 21ur-10581, 21ur-14347, ruvb-1, D2096.5, C34C12.7, san-1, dpy-26, F31F7.6,
nxf-1, Y57E12AL.6, F25B4.4, C37A2.8, C08F8.9, cyn-1, Y82E9BR.3, T07A9.14, Y69A2AR.36, agef-1, F32D8.14, ymel-1, 21ur-4698, gcy-28, F09G2.2, Y47D3A.1, C51F7.4, pafo-1, mppa-1, C27H6.5, B0035.19, rfc-2, 21ur-14920, W06A7.8, Y51H4A.19,
Y71F9AL.9, F19B2.12, mif-3, Y55F3BR.17, C46C2.12, C14F11.14, H03A11.12, 21ur-2095, npp-27, srz-81, anr-2, rnf-121, scc-1, F38B7.13, F32E10.10, zip-2, T11G6.2, K09H11.16, F01G4.4, copz-1, 21ur-15061, Y38A10A.8, npp-14, atp-2, rpn-6.1,
his-72, cpar-1, ZK512.4, Y38C9B.3, dlat-1, Y48G9A.6, C30F12.2, F38B7.3, ppm-2, T10B5.13, nifk-1, icp-1, W01D2.7, B0041.9, H06I04.3, T28F2.2, ing-3, gdh-1, mus-81, fbxc-39, T19A5.8, disl-2, C50A2.3, C49A9.10, slc-36.1,
ndx-6, hrpu-1, ins-39, egg-1, cox-11, 21ur-5017, cpg-22, F41D9.t3, eea-1, nrde-2, csn-2, Y62E10A.3, Y25C1A.8, Y40A1A.2, cdc-25.2, mir-2218.1, W02H5.17, Y75B8A.59, F49E2.5, F13G3.7, ztf-28, T13F2.2, snx-13, R04E5.t4, Y34B4A.2,
ceh-100, rnp-6, his-65, acox-1.6, evl-14, cyb-2.2, F33C8.7, pptr-1, F37A4.1, mff-2, C47D12.2, Y66D12A.10, rps-10, col-72, rpia-1, M02E1.1, ric-19, eri-7, T19B4.5, teg-4, perm-1, T08G2.5, lpd-7, wdr-5.3, Y40B1B.7,
taf-4, Y77E11A.7, ima-3, dpf-3, T26C11.10, T10B9.11, VY10G11R.1, daz-1, gmn-1, F56D2.2, lin-35, hsp-16.41, 21ur-11634, mut-7, 21ur-7093, ubxn-6, C17H12.2, idhg-1, F43G6.16, endu-1, 21ur-321, math-33, Y37D8A.25, pph-4.2, mans-3,
mrps-9, emr-1, C25D7.18, Y66D12A.7, 21ur-5528, lin-38, C26B2.7, tftc-1, sid-1, C17C3.22, R05D3.3, srpa-68, cbpl-1, dnj-23, 21ur-13301, adk-1, T27F6.6, nfx-1, mre-11, btbd-10, ahsa-1, did-2, dbd-14, C16A3.6, F56F3.11,
ced-10, T28D9.11, T23F1.8, K08F11.6, F22B3.12, ooc-3, F21F3.7, Y55F3AM.13, Y39G10AR.26, Y75B8A.23, exoc-7, simr-1, M04B2.4, prp-21, egg-4, T23H2.3, dnj-26, ctf-8, phb-1, T09B4.2, 21ur-8641, hda-6, cpg-4, T02E1.2, trmt-10A,
B0250.19, gpa-16, rps-28, cic-1, mrpl-16, sas-7, tag-280, F25H2.4, ubc-6, F25E5.1, egrh-2, 21ur-938, exos-4.1, Y71G12B.10, aqp-12, ima-2, fce-2, szy-20, T23G11.11, sucl-2, F39B2.14, B0546.4, slc-25A46, phm-2, klp-7,
R08D7.8, oxi-1, C13G3.6, Y48G1C.12, Y48A6C.10, mcm-3AP, fntb-1, ndua-13, eef-1B.2, C08D8.3, mrps-25, elp-1, znf-236, C18D4.6, D1046.6, Y53C10A.16, ccar-1, Y54G11A.17, ima-1, scbp-2, C55A6.1, 21ur-10927, F01G4.6, F54E12.2, gst-30,
chst-1, mir-66, dot-1.1, F54A3.10, T22A3.t1, rpoa-12, 21ur-11291, gla-3, srh-16, cdkr-3, T03F7.8, F58H1.3, Y55F3AM.9, snr-3, tam-1, C47G2.6, vha-19, W02F12.11, nmad-1, mdf-1, rfgp-2, 21ur-13952, cpi-2, Y37E11B.1, nop-1,
Y57A10A.3, ints-2, vha-10, B0491.6, pqn-41, C28G1.9, 21ur-10216, K05F1.6, rpl-37.1, csc-1, mrps-21, Y105C5A.1268, zip-4, sws-1, smrd-1, T13F2.6, eif-3.G, bath-11, pro-1, Y38E10A.31, F29C4.9, K07C10.6, epg-6, Y47G6A.14, Y18D10A.29,
abtm-1, W02D9.2, F18A11.3, Y52B11A.10, ZC262.2, ZK1098.2, dscc-1, rpt-2, dsb-1, C04E7.7, C17C3.23, him-1, C11D2.4, F29G9.10, rpl-24, R119.1, prom-1, rmh-2, T25D1.3, prdh-1, C37A5.12, dyf-3, Y62E10A.20, spgt-1, M04F3.2,
fog-1, mter-4, W08F4.10, Y67H2A.2, F55C10.8, lsm-7, ari-1.1, R07E4.3, R06F6.12, tag-77, mrpl-11, nsun-4, emb-27, T10D4.6, C49H3.12, C52E4.8, taf-6.2, cpg-1, lem-2, Y38E10A.24, 21ur-5100, C24H11.t1, T21B10.4, 21ur-5867, icln-1,
M04B2.11, lin-25, Y74C9A.6, hrpf-2, hda-1, F12D9.t3, rme-8, K06A5.3, vab-10, Y108G3AL.10, C25F9.6, wapl-1, ipla-1, cdc-7, mom-1, nefr-1, fbxa-123, fbxl-2, hil-4, Y7A9D.62, dnj-14, F23F12.3, D2030.8, zfr-1, fbxb-85,
cct-1, vps-37, F55A12.15, M03A1.8, Y37B11A.3, hat-1, gei-6, gars-1, Y49E10.16, R10E11.10, aly-2, mrpl-19, snpc-1.1, cwf-19L1, C53B7.8, Y50D4C.2, ZK836.13, tag-52, T24B8.21, rps-14, sre-18, rpb-4, tmem-107, hil-3, 21ur-9015,
mecr-1, C30B5.2, T28D6.10, orc-4, T27A8.8, rfl-1, fbxc-23, C45G9.2, snu-13, Y37E11B.11, T24B8.22, icd-2, K12H4.11, Y87G2A.18, fbxa-66, atm-1, F27D4.4, cul-3, ptr-11, VW02B12L.t1, gtbp-1, Y75B8A.18, mrps-34, F43C11.6, wve-1,
mam-2, Y39B6A.74, cox-6C, F35E2.3, flap-1, perm-5, snpc-1.2, wdr-60, metl-17, tsn-1, apa-2, ran-1, icd-1, C01G8.1, cdk-12, fkb-2, chn-1, sup-46, Y110A7A.15, F32B5.9, let-754, F58A4.6, T10E9.8, T03F1.12, pabp-2,
T27D1.4, Y22D7AL.t3, F54D11.4, pas-4, R05F9.14, par-5, ran-3, 21ur-13511, uba-2, K07C5.3, mlh-1, ify-1, K07C11.11, sna-1, T01C3.2, ahcy-1, fbxa-166, cyl-1, F28F8.7, bmk-1, C24G6.12, tag-353, Y66D12A.30, mip-1, C24H11.2,
ndub-5, rpl-7A, C26F1.13, his-68, C54E4.10, linc-18, 21ur-8381, C30D11.5, sri-5, trpp-5, vps-15, T19A6.1, pdxk-1, H06I04.9, 21ur-11747, Y56A3A.7, F55A11.13, mics-1, cus-2, F26G1.1, Y110A7A.9, elb-1, mrpl-15, C08E8.2, lonp-1,
rde-10, abi-1, C09E7.7, C54G4.7, syf-1, skih-2, T08G2.6, W03F8.4, sls-2.1, fbxc-33, maph-1.3, nurf-1, smg-2, arf-6, rab-1, xbp-1, sec-61.A, K09H11.9, lpd-9, cdd-2, F13G3.6, xpa-1, Y47H9C.18, F08G2.13, F16B12.6,
esyt-2, C07E3.10, ife-2, B0025.7, hmg-11, 21ur-5718, baf-1, K10B2.4, frpr-14, F55G7.1, srv-21, gtnt-2, smc-5, nsph-1.2, maa-1, pmp-3, cpr-6, tbcd-1, F55A11.11, D2096.14, C09H10.13, C10H11.11, str-253, ceh-99, 21ur-3683,
C48B6.10, Y57G11C.1145, rpt-5, T21B4.t1, sqv-8, ZK131.11, Y59E9AL.36, F25F2.1, snb-1, pbs-6, C10G11.12, wdr-54, cct-2, Y46G5A.42, F53B3.10, cpsf-4, arx-7, set-21, exos-9, 21ur-4156, ctr-9, nduf-11, K09A11.t1, sdc-2, Y38E10A.t1,
eor-1, B0393.5, K01A11.8, usp-46, parp-1, mtm-10, sup-1, hsp-12.3, rotr-1, 21ur-12658, knl-1, mif-4, tgs-1, slr-2, aakb-2, E03H4.9, dkf-2, R01B10.7, K08F11.8, daao-1, vang-1, stl-1, cdc-6, 21ur-9710, 21ur-14436,
stt-3, puf-7, 21ur-4616, F47E1.10, nono-1, rpn-6.2, Y48A6C.1, psme-4, egg-3, F55A12.11, rpl-18, gln-6, linc-60, ttll-4, gsa-1, ivph-3, bath-42, R11.t2, T09A5.15, rpn-11, tofu-2, lrg-1, T26G10.1, pas-1, Y39A1A.t1,
T21B10.3, stip-1, agxt-1, F55A11.1, cmtr-1, 21ur-4044, ergi-3, 21ur-6372, R74.7, 21ur-3861, W08E12.7, linc-131, Y55F3BR.19, lin-7, B0207.6, fahd-1, enpl-1, nosr-1, nobh-1, tol-1, hpr-17, D2023.13, K05G3.6, ints-1, brd-1,
haf-2, Y65A5A.25, F26E4.4, F14E5.2, eef-2, drr-2, cox-6B, F25H2.12, zyg-8, attf-5, ufd-3, Y116A8C.30, tre-1, mut-16, Y76B12C.6, calu-2, hmg-6, C03B8.2, 21ur-12120, syf-2, lron-10, C26C6.14, cyn-7, Y69A2AR.1, Y39A1A.16,
angl-1, 21ur-3756, cfap-36, gon-4, fbxa-39, algn-5, prp-40, cfim-2, zhit-3, cpsf-2, pfd-6, 21ur-14027, F59A6.11, rpl-27A, F22B3.15, 21ur-8158, his-24, 21ur-15024, T22G5.3, T28F4.4, nhr-65, Y41E3.20, fem-3, tag-281, aakg-1,
ada-2, W04B5.5, ile-1, swsn-9, F20D12.12, C15F1.14, sut-6, 21ur-3000, nmat-2, capg-2, saps-1, T23F11.10, rde-4, C08B6.8, T28D9.13, aipl-1, gmpr-1, Y67D8A.10, F32D8.5, znf-706, lsy-2, 21ur-11168, mev-1, cfim-1, C07H6.9,
tex-2, B0001.7, rpa-1, rpb-3, R07G3.7, T28B4.t1, K08F4.3, rps-5, alg-5, 21ur-11191, Y71F9AM.7, F23H12.10, F54A3.6, Y45F10D.7, acdh-13, Y48G1A.1, Y46E12BL.2, R160.11, gfi-3, sir-2.1, patr-1, timm-23, gck-2, snpn-1, fzy-1,
hmg-1.2, tra-1, Y7A9D.63, 21ur-9498, unc-61, nhr-85, ntl-2.1, elof-1, hmg-12, msh-5, vha-13, F44E2.4, 21ur-15059, Y43F8B.6, Y54G9A.17, hars-1, F15G9.t2, T23G11.12, F52C6.12, npp-16, ccm-3, C15C8.4, czw-1, mdh-1, R06F6.13,
D1046.11, F28C1.1, pqn-51, W03B1.9, sec-61.G, Y97E10AR.6, lsy-12, snr-4, Y73F8A.26, rpr-1, Y94H6A.5, F25G6.9, T03F7.14, scc-3, C14B9.13, H04D03.2, swsn-2.2, pqn-83, ego-2, trap-2, K04C2.t2, mcm-5, aco-2, gbas-1, T19C3.11,
tufm-1, rde-12, copd-1, 21ur-12798, mboa-6, hpo-18, Y73B6BL.283, Y49E10.34, C26D10.4, mboa-7, fbxa-42, 21ur-7173, ptpn-22, sop-2, lpr-1, F54D5.2, ppm-1.H, 21ur-9333, Y111B2A.34, W09G10.t1, pipp-4P, bath-25, F31D4.2, jhdm-1, ekl-4,
F55A3.7, F08G2.14, H28G03.9, try-3, 21ur-10890, rad-54.L, acs-19, C30F2.6, F31F7.5, lhpp-1, ZK1067.t1, Y55F3BL.6, cup-2, Y119D3B.21, pif-1, npp-6, syp-6, Y71G12B.13, T28D6.6, wago-4, F15G9.t1, T23F2.5, F54E7.11, mir-64, M01H9.3,
noca-1, C18B12.4, rnf-126, D1065.7, nap-1, F32D1.3, impt-1, citk-2, E03H4.8, nse-1, C41D11.3, ZK484.9, Y54E2A.4, T07D3.12, 21ur-15547, mog-1, pisy-1, Y67D8C.23, evl-18, mig-32, C34C12.8, rpn-13, sas-6, 21ur-12485, iff-1,
Y54G2A.12, gut-2, C15H11.11, K11D2.4, gphr-1, rps-23, npp-18, rml-1, rsp-7, apg-1, 21ur-11275, hcp-4, tsp-19, slrp-1, paqr-1, tbc-9, egg-2, rike-1, nhl-2, 21ur-5831, Y69A2AR.39, pycr-4, gfl-1, tac-1, vps-39,
F08H9.2, W09B6.4, iffb-1, usp-39, C14B1.7, ife-3, B0350.73, W06B11.7, 21ur-12279, egl-17, sop-3, phaf-1, W08F4.11, 21ur-944, H06I04.8, atp-1, cas-1, Y55D9A.2, F55G7.t1, C45G9.11, R12C12.6, trap-1, fem-1, Y39A1A.22, mtpn-1,
elo-1, C37H5.16, rpn-9, rbx-2, sft-1, imb-2, ska-3, mex-3, immt-1, CD4.11, rec-1, eif-1.A, emc-2, W04D2.4, set-1, zen-4, F37F2.2, T06E6.1, F59E12.14, Y48G8AL.17, drap-1, mir-2213, F38H4.16, 21ur-6432, plpp-1.1,
hxk-2, AH10.2, mrp-5, mcm-4, C36A4.12, F57F5.7, C09H10.5, haf-6, Y54E10A.10, hsp-4, C31H1.2, rpl-10a, C29E4.12, ZK40.4, F28D1.13, swsn-4, gskl-1, 21ur-13666, bbs-1, Y23H5B.7, swsn-3, F10C2.11, C34D4.10, npp-2, T16G1.9,
ttc-37, T22F3.2, Y50D4A.4, pnpt-1, F28F8.9, Y67A10A.13, F54C9.14, dcap-2, zig-11, lsy-13, B0457.2, daf-15, F44E5.10, rhgf-3, wshc-4, wwp-1, Y37E11B.5, F11A10.5, F37D6.3, dhhc-11, ZC477.3, bub-3, cec-5, emc-1, ndub-3,
T01H3.3, 21ur-5541, F43D2.9, ubc-12, Y18H1A.16, Y39B6A.37, cnk-1, F59C6.18, hpo-8, algn-10, T24H10.4, C56A3.9, prp-18, syp-3, 21ur-11064, serp-1.1, cdc-37, cmd-1, dnj-28, Y37E3.28, uri-1, C02B8.1, Y71H2AL.2, cccp-1, Y53C12A.3,
gad-1, C25A1.16, unc-40, metl-2, nxt-1, rpb-11, erfa-1, clec-196, F52D2.12, cep-1, Y43E12A.3, K07B1.7, nhr-255, kup-1, mau-2, abcf-2, mksr-2, thum-1, T19C4.11, Y38F2AR.16, ZK686.2, dad-1, memb-2, T04C12.24, ccnk-1,
ZK20.8, vps-60, math-1, rsp-5, 21ur-10406, sec-3, gcy-33, exos-8, F59C6.15, 21ur-14064, blos-4, Y71F9AL.19, R11.t1, sike-1, col-2, Y116A8C.29, F57F5.t1, grld-1, Y71H2AM.3, F44E5.5, F54D5.9, T20F7.1, tag-267, F58G11.8, ZK945.13,
F30A10.9, kcmf-1, F35G12.7, Y34D9A.3, iff-2, Y73F8A.1159, alg-2, lig-1, gtsf-1, rpb-2, mct-6, xrep-4, fzo-1, Y48G9A.11, H27M09.6, ostb-1, cogc-8, F44A2.10, lsm-4, npp-9, C09H10.11, C14A11.9, rpb-10, ubc-22, abhd-11.2,
C24G6.10, ciao-2B, K08D12.3, cox-6A, prmt-1, 21ur-4847, C03C10.7, syp-4, pie-1, gldi-8, rde-8, hus-1, frg-1, daf-31, F44E5.6, linc-76, elmd-1, sms-1, B0361.13, irk-3, C23G10.7, col-8, K04F10.3, F56F11.4, F19B6.1,
K06H7.2, ulp-2, klp-19, vps-20, acin-1, snf-6, F08D12.12, C29E4.13, sys-1, B0412.7, rpb-6, nfyc-1, usp-50, eef-1B.1, 21ur-4877, Y111B2A.12, ZK418.5, Y39A1A.29, K10D2.5, D2030.11, pqbp-1.1, K04C2.2, uso-1, F26F4.14, eif-3.J,
ech-2, wdr-46, npp-21, W02H3.t1, F55D12.1, tag-123, F26E4.14, pole-1, tofu-1, F53G12.16, his-32, mrps-15, use-1, T08B2.t1, slmp-1, usp-3, ral-1, 21ur-2361, fars-1, Y65B4A.2, lem-3, rde-3, nol-58, sor-3, R05G6.4,
erh-1, pen-2, ints-3, F53B3.11, sacm-1L, F56G4.6, gcn-2, C29A12.1, C24F3.7, rps-4, fdx-2, fbxa-128, F54D12.10, enu-3.2, F07H5.5, srt-19, 21ur-11631, phb-2, ndub-8, mag-1, prp-31, 21ur-138, atp-5, glb-14, snfc-5,
cls-2, Y50D4A.3, ethe-1, rmh-1, F54E7.10, gcn-1, arle-14, F07E5.5, 21ur-7109, hrde-1, F36H9.2, rps-11, dut-1, tbcb-1, arid-1, rtcb-1, mrpl-23, 21ur-13894, F19B10.1, ZC404.1, mppb-1, cct-6, Y54G11A.18, zyg-9, ZK783.t1,
B0303.4, 21ur-5520, gln-5, 21ur-15385, C15C8.11, T06C12.16, haf-1, spd-2, linc-78, F43E2.1, fbxa-184, Y32H12A.8, hrpu-2, F09C8.6, 21ur-1133, W01D2.3, F13G3.10, Y67H2A.10, F11A10.6, F23D12.9, 21ur-14492, chup-1, teg-1, gpd-4, F42A9.8,
alh-1, abhd-14, fld-1, sdha-1, pcf-11, tgn-38, F57A10.2, gsp-2, 21ur-356, K07E8.7, hcp-2, Y23H5A.9, Y106G6H.16, pelo-1, allo-1, nhr-47, C26F1.3, cids-1, dcaf-1, 21ur-4779, rpl-5, mrps-18A, ubc-18, rab-39, Y64H9A.1,
F44B9.8, fbxb-58, nape-1, C42D8.t1, F52C12.6, Y39A3B.7, dhhc-7, C08B11.13, pro-2, dnj-12, cul-1, 21ur-5901, C54D10.10, mxl-2, git-1, R12C12.13, mdt-1.2, srd-4, asg-1, K07C10.2, fncm-1, F28C6.11, vps-72, pigb-1, C25A11.9,
Y53C12B.8, rps-19, F41B5.1, M01E5.t1, C02F4.11, Y56A3A.28, col-71, pold-2, glh-2, ero-1, nlp-4, W09C5.1, Y59A8B.8, D1069.3, B0041.8, C05D2.17, spas-1, ddx-17, T06A10.107, npp-7, Y41C4A.23, mak-2, sur-2, T04A8.8, agl-1,
npp-23, spr-1, pinn-1, srx-11, hut-1, aars-2, vps-33.1, gsox-1, sym-4, C37A5.7, snr-2, R10D12.13, usp-4, amx-3, Y41D4A.6, mcm-3, W02H5.2, gpa-17, swsn-1, F52D10.9, nspd-9, Y75B8A.32, F25D7.9, ech-5, T07E3.3,
cec-3, cox-5B, haf-3, T22F3.t2, W05F2.6, rpb-7, xnd-1, Y59C2A.2, mir-5595, tba-4, C18B12.9, C41C4.9, mrps-24, F43C11.14, scc-2, let-418, T21B4.19, C09B7.8, F52C12.2, W09D6.9, daf-41, Y37E3.27, rps-7, K03B8.18, eif-3.E,
nos-3, F38G1.4, cup-15, let-391, stc-1, mrpl-9, spd-1, paqr-2, cap-2, Y48G10A.2, W04C9.4, spd-5, pmlr-1, air-2, pbrm-1, mir-229, ufd-1, Y41D4B.4, qars-1, Y50D4C.8, npp-10, R10E11.9, mut-15, K04C2.8, F56F3.10,
rbg-2, Y32B12B.2, ZK637.6, C42D4.18, mes-4, D2045.7, C05E11.3, tfg-1, pcyt-2.1, ent-2, rps-25, K08F4.14, mlcd-1, nduf-7, F44E7.5, mogs-1, panl-3, tag-65, M04F3.4, K04F10.7, rps-27A, F56D6.6, lpd-3, C42D8.14, anat-1,
gen-1, 21ur-252, F29A7.6, T04C12.18, cey-3, mir-61, Y82E9BR.10, reps-1, mrps-28, B0432.10, mrps-35, F40F4.7, tns-1, nsun-5, F01D5.14, C28A5.9, nemp-1, R10E11.5, toe-1, 21ur-19, pgl-3, scpr-1, Y66H1A.9, wah-1, pgp-6,
ndk-1, sec-15, vig-1, nhx-5, usp-14, F58F12.1, cox-5A, aka-1, cct-4, uev-1, ZK643.9, slc-25A42, T24H10.1, C05D2.16, 21ur-15058, C04A11.2, ttc-4, puf-11, F54D5.5, R13A5.16, perm-3, Y47G6A.13, romo-1, B0024.11, dbt-1,
kbp-4, mog-4, rnr-1, mars-1, Y24F12A.1, 21ur-5229, famh-136, W03H9.2, ZC15.4, dli-1, rack-1, sas-5, urm-1, ath-1, rpl-26, cpb-1, frm-1, moag-4, bir-2, emb-1, dcap-1, adpr-1, Y82E9BR.27, rplp-2.1, B0511.16,
tag-72, csa-1, F55F8.3, ftt-2, pos-1, 21ur-4951, arx-3, ivns-1, set-26, cmt-1, glo-4, akir-1, brc-2, linc-153, rpl-36, him-19, vps-50, anr-45, pqn-68, T10B5.4, F32D8.13, slc-30A9, gpd-1, C08F11.7, C31E10.5,
lst-6, nucl-1, F39H11.1, set-5, eri-6, Y67D2.10, R53.4, cdk-7, ndus-8, sec-61.B, math-2, mog-3, T27C4.7, R186.8, wht-3, wrm-1, dcaf-13, psf-1, F36A2.9, D1037.1, C50C3.5, rpi-2, sdhd-1, C35D10.18, rpb-5,
pals-22, rec-8, ubc-9, mig-5, C16D9.11, thoc-7, 21ur-7586, grwd-1, knl-3, C06G4.t1, akap-17A, pak-2, jmjc-1, K08E3.2, snr-1, W03C9.5, dnbp-1, 21ur-11580, 21ur-1072, Y38A10A.7, ubql-1, srh-170, Y54G2A.70, lin-5, 21ur-11622,
sls-2.2, 21ur-13410, rps-20, mec-6, src-1, C45B11.9, dhhc-4, exos-3, bcl-7, pars-2, T26G10.7, W02D3.4, Y22D7AL.10, ppfr-2, C48D1.12, F33H12.1, K04G2.15, adal-1, rps-13, pygl-1, Y69A2AR.28, B0284.3, Y105C5B.1418, T19B4.8, Y73B6BL.29,
vrk-1, golg-5, prx-19, Y50C1A.2, eif-3.D, T23F1.9, eri-3, hsr-9, gsy-1, ent-1, F49C12.9, taf-5, F52C9.10, trpp-10, ZK20.9, 21ur-10433, Y60A3A.t1, cey-2, W04A8.6, C28A5.7, mdt-19, M01G5.1, 21ur-3175, T07G12.8, gldi-1,
C15C8.5, tin-9.2, 21ur-4571, 21ur-27, dnj-20, hsd-2, snx-3, C36E6.2, T25G3.3, B0495.9, C09H10.20, mtm-3, C13G3.8, lbp-4, C54C6.9, B0041.5, T05A6.10, smgl-1, F10E9.5, rde-1, fbxa-90, eat-2, Y37E3.21, 21ur-5343, mrpl-12,
eif-2beta, cogc-2, his-37, sptf-3, plrg-1, dxbp-1, ZK643.2, unc-93, ZK994.7, ile-2, C34F11.13, ndab-2, C50C3.17, rpl-6, dnsn-1, pcn-1, cars-1, WBGene00195249, Y67D8B.3, let-92, rad-50, F37F2.4, larp-1, cul-4, rsa-1,
C30E1.9, sre-40, smu-1, dpm-3, ZK265.11, 21ur-11359, chaf-1, JC8.17, rps-9, M01E5.2, F46E10.15, ilkp-1, 21ur-8646, F29D10.6, Y55F3AR.2, 21ur-12423, F52E10.9, pdhk-2, 21ur-248, C53H9.3, apb-1, nuo-2, linc-50, dbd-18, ech-4,
ani-3, mrps-16, T10B10.t2, VF15C11L.1, fli-1, F40F9.14, D2023.6, vha-1, C18B2.4, C14E2.11, R01B10.2, kin-4, ptp-1, rpt-3, mig-22, 21ur-3255, C27F2.9, eif-2A, F54C9.9, mir-2207, Y55F3BR.6, F08F3.8, Y54E5A.5, tbg-1, bre-5,
C52E4.13, kel-3, col-63, C01G10.7, app-1, mtch-1, C16C4.18, R53.11, ced-2, M04F3.5, cpna-3, ador-1, inf-1, ppk-3, pas-3, bra-2, mrpr-1, mppe-1, thoc-5, vtip-1, dnj-10, haps-1, cogc-4, T06D8.17, rga-4,
T28A11.13, B0205.9, nra-1, nhr-78, sut-1, ZK632.11, 21ur-3524, rpn-3, mtm-9, R02F2.4, F32B4.t1, Y37A1B.331, gld-3, cit-1.2, vha-18, Y54G2A.t3, srh-89, nhr-154, sqv-6, athp-1, sin-3, K03H1.7, spat-1, eel-1, ndua-7,
F42A10.5, F54D8.6, T22D1.19, tiar-1, nubp-1, rnp-2, tads-1, ssup-72, tkt-1, F56B3.11, F49D11.t2, Y41E3.1, gex-3, C06E2.5, rps-24, F56F11.2, chk-1, B0205.8, yif-1, wdfy-2, tif-1A, sdz-1, B0393.10, 21ur-14806, ugt-64,
21ur-11982, E01G4.7, T11F9.10, pqn-53, crt-1, 21ur-13177, Y50E8A.12, cyp-25A4, umps-1, Y82E9BR.19, ppfr-1, hst-2, C26F1.14, cdc-48.2, F44E7.9, sup-5, R05G6.18, grif-1, C25F9.10, tub-2, syp-5, kin-3, mrps-23, DY3.8, eif-6,
smg-1, cyk-7, Y54G11A.4, uba-5, Y71G12A.4, atf-4, erd-2.2, mcm-10, C36E8.11, acl-2, T24C4.5, C27C12.4, sly-1, mir-2214, rsa-2, mrck-1, W03G11.t1, trm-2A, ZK643.5, WBGene00009934, T08B6.64, F25D1.11, 21ur-13135, sls-2.8, ire-1,
cup-14, sdhb-1, lpd-2, rbmx-2, B0336.14, F57B9.1, puf-9, C39F7.7, T06D8.9, srg-53, par-1, eef-1A.1, his-61, spig-13, nit-1, W03B1.5, C08F8.13, F31B9.3, dhs-1, F22G12.t1, eri-5, pde-2, 21ur-4908, T22C1.1, srz-98,
ciao-1, tag-196, tir-1, sep-1, nol-10, micu-3, mir-228, gob-1, spot-1, mrpl-36, Y37E3.29, nssp-40, Y71H2AM.20, ZK678.11, M28.13, ess-2, R11F4.1, ZK836.16, Y55F3BR.9, tdp-1, pdi-3, vdac-1, D2021.6, ZK1127.5, wbp-11,
rpt-1, Y53C12B.1, ret-1, nath-10, Y71A12B.31, D1007.20, C44B7.11, Y41C4A.11, 21ur-13616, sqd-1, Y17G9B.8, ddp-1, mrpl-49, clp-2, ZK484.6, ndub-11, bop-1, hpo-35, mafr-1, rpb-12, 21ur-10291, zipt-7.2, srx-31, bmy-1, crh-2,
suf-1, C34G6.12, rae-1, Y66D12A.21, T22A3.11, gst-43, ruvb-2, melo-2, Y62H9A.9, tim-1, rps-18, mtx-1, CD4.8, unc-45, T07F10.3, cpsf-1, 21ur-2272, jmjd-4, tlf-1, acl-1, 21ur-4578, vps-32.1, mdf-2, Y48C3A.25, btb-4,
emb-5, lron-12, mrpl-58, M106.6, T27A1.1, wrt-3, mrpl-28, W03C9.9, H13N06.10, R04F11.2, F49D11.12, Y37A1B.333, mdh-2, Y53F4B.45, F25D7.11, Y71G12B.30, C24H12.4, npp-15, F59D12.13, C30C11.14, rbm-39, T26C11.4, sel-9, Y65B4BR.10, grp-1,
ins-36, C25A1.1, dsh-2, C16A3.11, T10B5.3, par-3, hex-3, Y69A2AR.32, ppfr-4, ZK809.11, twk-5, msh-2, T07A9.15, 21ur-13828, C56C10.15, polq-1, drp-1, M106.8, sars-2, Y47G6A.25, fbxc-44, hach-1, kvs-3, nol-14, 21ur-7809,
F56D5.4, dpff-1, ceh-92, W03C9.2, B0393.12, dpy-23, mage-1, T10E9.2, K08F9.4, npp-12, wrb-1, rpl-22, F41H10.3, F23H11.5, 21ur-4914, T02H6.8, mir-65, spt-16, sec-62, Y39A3B.3, rab-5, B0350.t1, pvf-1, C35B1.2, R07E5.17
